Gene list: WNK1
Organism: Homo sapiens
Source: Harmonizome dataset PhosphoSitePlus Substrates of Kinases
Set type: kinase
Association: substrate-kinase associations from low-throughput or high-throughput phosphoproteomics data
Measurement: association by data aggregation
WNK lysine deficient protein kinase 1. This gene encodes a member of the WNK subfamily of serine/threonine protein kinases. The encoded protein may be a key regulator of blood pressure by controlling the transport of sodium and chloride ions. Mutations in this gene have been associated with pseudohypoaldosteronism type II and hereditary sensory neuropathy type II. Alternatively spliced transcript variants encoding different isoforms have been described but the full-length nature of all of them has yet to be determined.[provided by RefSeq, May 2010] (NCBI Entrez Gene Database, 65125)
Link: http://www.ncbi.nlm.nih.gov/gene/65125

Genes (4):
- OXSR1 (oxidative stress responsive kinase 1)
- SLC12A6 (solute carrier family 12 member 6)
- STK39 (serine/threonine kinase 39)
- WNK1 (WNK lysine deficient protein kinase 1)
